Organism: Homo sapiens
Source: ChEA3 tissue library, colon
Content: genes co-expressed with the factor in samples of this tissue

Co-expressed genes (300):
KRABD3, GNAI2, CD99L2, PIP5K1C, RIPOR1, MAP3K3, ZBTB4, SEPTIN5, IQSEC1, CCDC92, FMNL3, PACS1, QKI, TSPAN18, FLI1, TGFB1, MARK4, FNBP1, RAPGEF1, TCF7L1, DENND5A, CAVIN2, TCEA2, LDB1, HDAC7,
TGFBR2, NID1, LAMB2, SIRPA, FBXL7, PLCG1, NFATC1, SDC3, TBC1D25, PPM1F, MSN, WWC3, DTX3, SH2B3, CYB5R3, GNA12, CASC3, GIMAP8, FYN, TRIM8, ZYX, ZNF521, PLXND1, GIPC3, VIM,
FCHSD2, PDE2A, SLC39A13, S1PR1, DCHS1, TBKBP1, NHSL2, RP11-281O15.7, GRAP, SLC26A11, PHF21A, COL4A2, CHST10, CNTNAP1, APBB1, TMEM109, APBA2, SH2D3C, KLHL22, CIC, LDB2, RUSC2, PPP1R18, INKA1, VEGFB,
ARHGAP31, PXDC1, TLN1, GNG11, CTIF, MRTFA, MPDZ, ITGB3, HHEX, GAB2, TBC1D13, PLEKHM2, GIMAP6, RPS6KA2, GIMAP5, GLRB, GPRC5B, PALM, PECAM1, KIF3C, DYSF, MXD4, PKN1, MFNG, PHC1,
SEC14L1, SELENON, EHD2, RASA3, KCTD12, RGL2, RP11-686D22.3, WWTR1, RBMS1, PRCP, SCARF1, NRP2, PCDHGB7, DLGAP4, CMTM3, FGFR1, LRRC8C, APOL3, AFAP1L1, ZMIZ1, MLLT1, RHOJ, CALCOCO1, TIE1, PREX1,
FGD5, ITPRIP, LDOC1, FLT4, RIMKLB, TEAD2, CASTOR1, SLC12A4, LAYN, CSGALNACT1, MAU2, PLXNB3, CASP12, PIEZO2, GRAPL, ADD1, PBX2, HSPG2, RTL8B, ARHGEF6, PEAR1, HOMER3, TIMP2, TDRD10, SGSH,
BMP6, HOXD9, TTYH3, ECSCR, DCAF5, GRAMD1A, DNAAF9, ARAP3, PHF2, TAL1, PTPRE, MED12, ARMCX2, MAP7D1, RCBTB2, DLG4, MYCT1, TBX1, PRKCH, EFEMP1, COL4A1, PCDH12, RIN3, ARHGEF17, PRAF2,
ITPKB, ERG, NCKAP5L, SNRPN, TMOD2, TGFB1I1, ZBTB47, IL11RA, LIX1L, NOTCH1, TSPYL5, MMP17, MSANTD3-TMEFF1, FLOT2, CDH5, CAMTA2, WDTC1, ZNF618, MID2, KDR, THSD1, ST3GAL3, RNF38, CYRIA, LMO2,
EVC2, PLPP7, HOXD8, WBP2, GAB3, ADAMTS10, SAMD14, ATOH8, ZNF76, ROBO4, SEMA3G, TIMP3, LRRC32, TBC1D9, CLCN7, KIF17, SEPTIN6, DIPK2B, SUN2, BEND5, PI4KB, SPHK1, ZDHHC14, ATP8B2, PPM1M,
PLEKHO2, PHC1P1, ADCY4, PITPNM2, A4GALT, LAMA4, CCDC102A, PXDN, BRD4, VAT1, RAB11FIP3, MOB3A, LEPR, EGFL7, PLEKHO1, EXOC3L1, PDLIM7, SRPX, SH3GL1, PHF1, CNRIP1, PCDHGC3, MEGF8, TCF4, TM4SF18,
ZNF532, LRRC70, TMEM235, PRKACA, ASAP1, MYH10, OTUD5, RTL8C, TEK, IL6ST, ENG, ABCA4, ARMCX1, PDPN, SLC44A2, NTN4, PPP1R16B, SH3TC1, SUFU, CD81, GALNT18, MAP4K4, GRB10, WIZ, WASF3,
CRTC2, KLHL4, LRRC4, ACTR1A, SNN, DEGS1, NRG3, ABLIM3, DYRK1B, ZNF423, RELN, MAPK11, KLHDC8B, NRN1, CD99, MRC1, UAP1L1, FES, SEMA4C, PODXL, ECE1, NACAD, FAM219A, GIMAP1-GIMAP5, PLSCR4

Transcription factor: ZNF362 (zinc finger protein 362)
